Organism: Danio rerio
Source: FishEnrichr library Phenotype GeneRIF Predicted zscore
Set type: genes predicted for the term from their co-expression with genes already linked to it

Genes (83):
- aqp3a (aquaporin 3a)
- ar (androgen receptor)
- ascl1a (achaete-scute family bHLH transcription factor 1a)
- atoh8 (atonal bHLH transcription factor 8)
- boc (BOC cell adhesion associated, oncogene regulated)
- cav1 (caveolin 1)
- cd2ap (CD2 associated protein)
- cdo1 (cysteine dioxygenase, type I)
- cdon (cell adhesion associated, oncogene regulated)
- cldnb (claudin b)
- cmlc1 (cardiac myosin light chain-1)
- cnbpb (CCHC-type zinc finger, nucleic acid binding protein b)
- creb3l2 (cAMP responsive element binding protein 3 like 2)
- cyp26b1 (cytochrome P450 family 26 subfamily B member 1)
- dla (deltaA)
- dusp6 (dual specificity phosphatase 6)
- ednraa (endothelin receptor type Aa)
- egr1 (early growth response 1)
- egr2b (early growth response 2b)
- enc3 (ectodermal-neural cortex 3)
- f10 (coagulation factor X)
- fabp7a (fatty acid binding protein 7, brain, a)
- fgfr2 (fibroblast growth factor receptor 2)
- fosab (Fos proto-oncogene, AP-1 transcription factor subunit b)
- foxc1b (forkhead box C1b)
- foxo1a (forkhead box O1 a)
- gas6 (growth arrest specific 6)
- ghrb (growth hormone receptor b)
- gja1b (gap junction protein alpha 1b)
- gna12a (G protein subunit alpha 12a)
- gpib (glucose-6-phosphate isomerase b)
- hapln1a (hyaluronan and proteoglycan link protein 1a)
- hes1 (hes family bHLH transcription factor 1)
- hey1 (hes related family bHLH transcription factor with YRPW motif 1)
- hmgcs1 (3-hydroxy-3-methylglutaryl-CoA synthase 1 (soluble))
- hspb7 (heat shock protein family B (small) member 7)
- igf2b (insulin like growth factor 2b)
- ism1 (isthmin 1)
- itga6b (integrin subunit alpha 6b)
- itgb3a (integrin subunit beta 3a)
- jag1b (jagged canonical Notch ligand 1b)
- jam3b (junctional adhesion molecule 3b)
- jdp2b (Jun dimerization protein 2b)
- jupa (junction plakoglobin a)
- kitlga (kit ligand a)
- klf6a (KLF transcription factor 6a)
- kremen1 (kringle containing transmembrane protein 1)
- lfng (LFNG O-fucosylpeptide 3-beta-N-acetylglucosaminyltransferase)
- lrrc39 (leucine rich repeat containing 39)
- lum (lumican)
- mcamb (melanoma cell adhesion molecule b)
- mdka (midkine a)
- mmp14a (matrix metallopeptidase 14a (membrane-inserted))
- mmp2 (matrix metallopeptidase 2)
- mvp (major vault protein)
- nkx2-5 (NK2 homeobox 5)
- nog2 (noggin 2)
- notch3 (notch receptor 3)
- nppa (natriuretic peptide A)
- nr2e1 (nuclear receptor subfamily 2, group E, member 1)
- nr2f1a (nuclear receptor subfamily 2, group F, member 1a)
- nrarpa (NOTCH regulated ankyrin repeat protein a)
- ntn1b (netrin 1b)
- pkp2 (plakophilin 2)
- rbm24a (RNA binding motif protein 24a)
- rbp4 (retinol binding protein 4, plasma)
- rnf207b (ring finger protein 207b)
- s1pr1 (sphingosine-1-phosphate receptor 1)
- sdc4 (syndecan 4)
- slc1a2b (solute carrier family 1 member 2b)
- slc4a4a (solute carrier family 4 member 4a)
- spry4 (sprouty homolog 4 (Drosophila))
- tbx18 (T-box transcription factor 18)
- tgfb3 (transforming growth factor, beta 3)
- tnnt2a (troponin T type 2a (cardiac))
- tp63 (tumor protein p63)
- trim63a (tripartite motif containing 63a)
- ttpa (tocopherol (alpha) transfer protein)
- twist3 (twist3)
- unc45b (unc-45 myosin chaperone B)
- vdac2 (voltage-dependent anion channel 2)
- wls (Wnt ligand secretion mediator)
- yap1 (Yes1 associated transcriptional regulator)

Gene list: regulation of neuron apoptotic process
